Organism: Homo sapiens
Source: GenCC gene-disease validity submissions

Genes (1):
- FARSA (phenylalanyl-tRNA synthetase subunit alpha): limited (autosomal recessive, Ambry Genetics); strong (autosomal recessive, Labcorp Genetics (formerly Invitae)) PMID:31355908 PMID:33598926; strong (autosomal recessive, PanelApp Australia) PMID:31355908

Disease: Rajab interstitial lung disease with brain calcifications 2
Identifier: MONDO:0100220
